# Lymphoma small cleaved-cell follicular

Organism: Homo sapiens
Source: Enrichr library Rare Diseases AutoRIF ARCHS4 Predictions
Set type: genes associated with a disease
Resource: https://amp.pharm.mssm.edu/geneshot/

Genes (200):
ABCA7, ABTB1, ADAM8, ADAR, ADGRE5, AKNA, ALOX5, ANAPC2, ANXA11, AP5B1, APOBR, ARAP1, ARHGAP27, ARHGAP30, ARHGAP4, ARHGAP45, ARHGEF1, ARHGEF18, ARHGEF2, ARRB2, ATXN7L3, BCL3, CAPZB, CARD11, CARMIL2,
CCDC71, CDC42SE1, CEACAM3, CHMP4B, CHPF2, CHST11, CHST15, CMTR1, CORO1A, COTL1, CRTC2, CSF2RB, CSK, CSNK1G2, CTDP1, CXCR1, CYTH1, CYTH4, DCAF15, DENND4B, DHX34, DNM2, DOCK2, DOK3, EFHD2,
EHBP1L1, EHD1, ELF4, ELL, EML3, ETS1, FAM53B, FBRS, FGR, FKBP8, FMNL1, FPR1, GATAD2A, GMIP, GNAI2, GNB2, GPSM3, GRK2, GRK6, HCK, HCLS1, HDAC7, HELZ2, HLA-A, HLA-B,
HLA-C, HLA-E, IL4R, ISY1-RAB43, ITGAX, KDM2A, KDM5C, KLF13, KLF16, LAPTM5, LCP1, LILRB2, LILRB3, LITAF, LRCH4, LRP10, LSP1, LYN, MAN2B1, MAP2K3, MAP3K3, MAPKAPK2, MED25, MGAT1, MOB3A,
MSN, MYH9, MYO1F, MYO1G, MYO9B, NADK, NBEAL2, NCF1, NCF1B, NCF1C, NCF2, NFAM1, NFKB2, NLRC5, NOD2, OAZ1, OGFR, OSCAR, PACS1, PBX2, PIK3CD, PIK3R5, PILRA, PLEKHO2, PNPLA6,
PPM1M, PPP1R18, PPP1R9B, PPP6R1, PRKCD, PRMT2IP, PTK2B, PTPN6, PXN, R3HDM4, RAB35, RAPGEF1, RARA, RASA3, RASSF5, RBM38, RELB, RELT, REXO1, RHOG, RIN3, RNF19B, RPS6KA1, SBNO2, SECTM1,
SEPTIN9, SF1, SH3BP1, SH3BP5L, SHKBP1, SIPA1, SMAP2, SPI1, STAT5B, STAT6, STK40, STX11, STXBP2, SUN2, SZRD1, TAP1, TATDN2, TCIRG1, TFE3, TFEB, TGFB1, THEMIS2, TICAM1, TLN1, TLR9,
TNFRSF10C, TNFRSF1B, TNIP1, TRAPPC10, TRAPPC14, TREML2, TRIM25, TYK2, UBALD2, UBTF, UNC93B1, UPF1, VASP, VSIR, WAS, WDR1, WIPF1, XAB2, XPO6, ZC3H12A, ZDHHC18, ZDHHC5, ZNF592, ZNF865, ZYX
